# PMC2821954__F2

Organism: Homo sapiens
Source: Harmonizome dataset PFOCR Pathway Figure Associations 2023
Set type: pathway

Portrayed here is a molecular pathway analysis of genes regulated in the mouse nucleus accumbens by a direct infusion of the HDAC inhibitor MS-275 after chronic social defeat stress (Pathway Figure Optical Character Recognition, )

Genes (8):
- ADRA1A (adrenoceptor alpha 1A)
- EGFR (epidermal growth factor receptor)
- IFIT3 (interferon induced protein with tetratricopeptide repeats 3)
- JAK1 (Janus kinase 1)
- REST (RE1 silencing transcription factor)
- RGS3 (regulator of G protein signaling 3)
- STAT2 (signal transducer and activator of transcription 2)
- TGFA (transforming growth factor alpha)

Study: PMC2821954
Link: https://pfocr.wikipathways.org/figures/PMC2821954__F2.html
